Organism: Macaca mulatta
Source: Gene Ontology annotations
Aspect: molecular function
Evidence codes: IEA electronic annotation

Genes annotated directly (1):
- SRR: enables, IEA

GO term: threonine racemase activity
Catalysis of the reaction: L-threonine = D-threonine.
Identifier: GO:0018114
Parent terms: is a amino-acid racemase activity
